Organism: Mus musculus
Source: Gene Ontology annotations
Aspect: biological process
Evidence codes: IEA electronic annotation; IMP mutant phenotype; ISO sequence orthology

Genes annotated directly (6):
- Macroh2a1 (macroH2A.1 histone): involved in, IMP PMID:23022728; ISO
- Usp25 (ubiquitin specific peptidase 25): acts upstream of or within, ISO | involved in, IEA; ISO
- Mctp1 (multiple C2 domains, transmembrane 1): involved in, ISO; IEA
- Ggt7 (gamma-glutamyltransferase 7): involved in, IEA; ISO
- Rbx1 (ring-box 1): involved in, IEA; ISO
- Keap1 (kelch-like ECH-associated protein 1): acts upstream of or within, ISO | involved in, IEA; ISO

Further genes annotated to more specific terms (11):
Adcyap1r1, Hspb1, Meak7, Ncoa7, Oxr1, Reg3b, Rnf146, Scly, Tbc1d24, Tldc2, Tsc1

GO term: negative regulation of response to oxidative stress
Any process that stops, prevents or reduces the frequency, rate or extent of response to oxidative stress.
Identifier: GO:1902883
Synonyms: down regulation of response to oxidative stress; down-regulation of response to oxidative stress; downregulation of response to oxidative stress
Parent terms: is a negative regulation of response to stimulus; is a regulation of response to oxidative stress
Regulates: negatively regulates response to oxidative stress
Child terms with annotated genes: negative regulation of cellular response to oxidative stress (10); negative regulation of response to reactive oxygen species (1)
